Structure: AWC-OFF
Species: Caenorhabditis elegans
Database: Alliance of Genome Resources curated wild-type expression
Description: one of the two AWC neurons, stochastically determined, in which the str-2 promoter is inactive
Identifier: WBbt:0005833
Parent terms: is a AWC

Genes expressed here (32):
- ceh-100 (Homeobox domain-containing protein): (L4 larva Ce, expression assay) PMID:32814896
- ceh-18 (Homeobox protein ceh-18;POU domain protein): (L4 larva Ce, in situ reporter) PMID:32814896
- ceh-21 (Homeobox protein ceh-21): (L4 larva Ce, in situ reporter) PMID:32814896
- ceh-23 (Homeobox protein ceh-23): (L4 larva Ce, expression assay) PMID:32814896
- ceh-30 (Homeobox protein ceh-30): (L4 larva Ce, in situ reporter) PMID:32814896
- ceh-36 (Homeobox protein ceh-36): (L4 larva Ce, in situ reporter) PMID:32814896
- ceh-38 (Homeobox protein ceh-38;One cut domain family member): (L4 larva Ce, in situ reporter) PMID:32814896
- ceh-39 (Homeobox protein ceh-39): (L4 larva Ce, in situ reporter) PMID:32814896
- ceh-41 (Homeobox domain-containing protein): (L4 larva Ce, in situ reporter) PMID:32814896
- ceh-44 (Homeobox protein cut-like ceh-44): (L4 larva Ce, expression assay) PMID:32814896
- ceh-48 (One cut domain family member): (L4 larva Ce, in situ reporter) PMID:32814896
- ceh-54 (Homeobox domain-containing protein): (L4 larva Ce, in situ reporter) PMID:32814896
- ceh-58 (Homeobox domain-containing protein): (L4 larva Ce, expression assay) PMID:32814896
- ceh-74 (Homeobox domain-containing protein): (L4 larva Ce, in situ reporter) PMID:32814896
- ceh-79 (Homeobox domain-containing protein): (L4 larva Ce, in situ reporter) PMID:32814896
- ceh-82 (Homeobox domain-containing protein): (L4 larva Ce, in situ reporter) PMID:32814896
- ceh-88 (Homeobox domain-containing protein): (L4 larva Ce, in situ reporter) PMID:32814896
- ceh-89 (Homeodomain-only protein): (L4 larva Ce, expression assay) PMID:32814896
- die-1 (C2H2-type domain-containing protein): (Nematoda Life Stage, in situ reporter) PMID:24361693
- dmd-9 (DM domain-containing protein): (L4 larva Ce, expression assay) PMID:36454093
- dsc-1 (Homeobox protein dsc-1): (L4 larva Ce, in situ reporter) PMID:32814896
- lin-41 (Protein lin-41): (Nematoda Life Stage, expression assay) PMID:35622497
- mir-71 (ncRNA): (Nematoda Life Stage, in situ reporter) PMID:22876200
- srd-5 (Serpentine Receptor, class D (Delta)): (Nematoda Life Stage, in situ reporter) PMID:29293491
- srsx-3 (G-protein coupled receptors family 1 profile domain-containing protein): (Nematoda Life Stage, in situ reporter) PMID:26771544; (Nematoda Life Stage, in situ reporter) PMID:33378642
- srsx-37 (G-protein coupled receptors family 1 profile domain-containing protein): (Nematoda Life Stage, in situ reporter) PMID:29293491
- srsx-5 (G-protein coupled receptors family 1 profile domain-containing protein): (Nematoda Life Stage, in situ reporter) PMID:29293491
- srt-45 (Serpentine Receptor, class T): (Nematoda Life Stage, in situ reporter) PMID:20713521
- srt-47 (Serpentine Receptor, class T): (Nematoda Life Stage, in situ reporter) PMID:20713521
- srx-1 (7TM GPCR serpentine receptor class x (Srx) domain-containing protein): (Nematoda Life Stage, in situ reporter) PMID:29293491
- str-130 (Serpentine receptor class r-10): (Nematoda Life Stage, in situ reporter) PMID:29293491
- zag-1 (Zinc finger E-box-binding homeobox protein zag-1): (L4 larva Ce, in situ reporter) PMID:32814896
